PMC3060875__F5
Homo sapiens, Harmonizome dataset PFOCR Pathway Figure Associations 2024

Acute Endotoxin-Induced Thymic Atrophy Is Characterized By Intrathymic Inflammatory and Wound Healing Responses (Pathway Figure Optical Character Recognition, )

Study: PMC3060875
Link: https://pfocr.wikipathways.org/figures/PMC3060875__F5.html
Set type: pathway
Association: protein-pathway associations extracted from figures in published literature
Measurement: association by literature curation

Genes (9):
CD28, CD80, CD86, FYN, GRB2, LAT, LCK, VAV1, ZAP70
